Organism: Canis lupus familiaris
Source: Gene Ontology annotations
Aspect: biological process
Evidence codes: IBA biological aspect of ancestor; IEA electronic annotation

Genes annotated directly (1):
- COL18A1 (collagen type XVIII alpha 1 chain): involved in, IBA

Genes annotated directly: involved in, IEA (4):
STC1, CDH5, AMOTL2, MET

GO term: endothelial cell morphogenesis
The change in form (cell shape and size) that occurs during the differentiation of an endothelial cell.
Identifier: GO:0001886
Parent terms: is a epithelial cell morphogenesis; part of endothelial cell development
